retrograde cargo receptor complex, Golgi to ER
Gallus gallus, Gene Ontology annotations

Cargo receptor complex that recognizes, binds and returns endoplasmic reticulum (ER) resident proteins that have trafficked to Golgi compartments. Targets proteins lacking the HDEL motif recognised by COPI-coated vesicles.

Identifier: GO:0061852
Synonyms: retrograde cargo receptor complex, Golgi to endoplasmic reticulum; retrograde receptor complex, Golgi to endoplasmic reticulum; retrograde receptor complex, Golgi to ER
Parent terms: is a cargo receptor complex
Aspect: cellular component
Evidence codes: IEA electronic annotation

Genes annotated directly (2):
- ERGIC2 (ERGIC and golgi 2): part of, IEA
- ERGIC3 (ERGIC and golgi 3): part of, IEA
